brain edema
Xenopus tropicalis, Alliance of Genome Resources disease annotations

A brain disease that is characterized by excess accumulation of fluid in the intracellular and/or extracellular spaces of the brain, has symptom nausea, has symptom vomiting, has symptom blurred vision, has symptom seizure, has symptom coma.

Identifier: DOID:4724
Synonyms: Brain Swelling; brain swellings; Cerebral Edema; Cerebral Edemas, Vasogenic; Cytotoxic Brain Edema; Cytotoxic Cerebral Edema
Parent terms: is a Edema; is a brain disease
Child terms with annotated genes: PEHO syndrome (2)
Evidence codes: IEA electronic annotation

Associated genes (29):
- aqp1 (aquaporin 1 (Colton blood group)): marker via orthology, IEA based on AQP1 (Hsa), Aqp1 (Rno)
- aqp3 (aquaporin 3 (Gill blood group)): marker via orthology, IEA based on AQP3 (Hsa)
- aqp4 (aquaporin 4): marker via orthology, IEA based on Aqp4 (Rno)
- avpr1a (arginine vasopressin receptor 1A): implicated via orthology, IEA based on Avpr1a (Rno)
- c5 (complement C5): marker via orthology, IEA based on C5 (Rno)
- cp (ceruloplasmin (ferroxidase)): implicated via orthology, IEA based on Cp (Rno)
- crh (corticotropin releasing hormone): marker via orthology, IEA based on CRH (Hsa)
- crh.2 (corticotropin releasing hormone gene 2): marker via orthology, IEA based on CRH (Hsa)
- cxcl8a.2 (C-X-C motif chemokine ligand 8a gene 2): marker via orthology, IEA based on Cxcl2 (Rno)
- cxcl8b.2 (C-X-C motif chemokine ligand 8b gene 2): marker via orthology, IEA based on Cxcl2 (Rno)
- f2 (coagulation factor II, thrombin): marker via orthology, IEA based on F2 (Rno)
- f2r (coagulation factor 2 (thrombin) receptor): marker via orthology, IEA based on F2r (Rno)
- hmox1 (heme oxygenase 1): marker via orthology, IEA based on Hmox1 (Rno)
- il18 (interleukin 18 gene 1): implicated via orthology, IEA based on Il18 (Rno)
- kcnn4 (potassium channel, calcium activated intermediate/small conductance subfamily N alpha, member 4): marker via orthology, IEA based on KCNN4 (Hsa)
- LOC100487834 (aquaporin-4): marker via orthology, IEA based on Aqp4 (Rno)
- LOC100494223 (protein S100-B): marker via orthology, IEA based on S100b (Rno)
- LOC100494743 (intercellular adhesion molecule 5): marker via orthology, IEA based on Icam1 (Rno)
- LOC100494903 (intercellular adhesion molecule 5): marker via orthology, IEA based on Icam1 (Rno)
- LOC100496716 (interleukin-18): implicated via orthology, IEA based on Il18 (Rno)
- LOC108644500 (intercellular adhesion molecule 3): marker via orthology, IEA based on Icam1 (Rno)
- mmp9.2 (matrix metallopeptidase 9 gene 2): marker via orthology, IEA based on Mmp9 (Rno)
- plat (plasminogen activator, tissue): marker via orthology, IEA based on Plat (Rno)
- scn3b (sodium channel, voltage gated, type III beta subunit): marker via orthology, IEA based on SCN3B (Hsa)
- serpine2 (serpin peptidase inhibitor, clade E (nexin, plasminogen activator inhibitor type 1), member 2): marker via orthology, IEA based on Serpine2 (Rno)
- serpinf1 (serpin peptidase inhibitor, clade F (alpha-2 antiplasmin, pigment epithelium derived factor), member 1): implicated via orthology, IEA based on SERPINF1 (Hsa)
- sod2 (superoxide dismutase 2): marker via orthology, IEA based on SOD2 (Hsa)
- vegfa (vascular endothelial growth factor A): implicated via orthology, IEA based on Vegfa (Rno)
- vegfb (vascular endothelial growth factor B): implicated via orthology, IEA based on Vegfa (Rno)

Further genes annotated to more specific terms (2):
- igf1 (insulin like growth factor 1)
- znhit3 (zinc finger, HIT-type containing 3)
